Gene set: BL3695 (DLGAP5)
Species: Homo sapiens
Database: Harmonizome dataset NURSA Protein Complexes
Set type: protein complex
Association: protein-protein complex associations by identification of protein in complex recovered using IP-MS
Measurement: protein complex by immuno-precipitation followed by mass spectrometry

Genes (189):
ABCF1, ACTG1, ADGRG6, AHCTF1, ALG1L1P, ANKRD20A3P, ANLN, BCAS2, BLM, C4B, CALML5, CBX8, CCAR2, CCT2, CD2BP2, CDC5L, CDCA5, CEP126, CHERP, COG1, CPSF7, CSNK2A1, CSTA, CTBS, CTNND1,
DCAF8, DCD, DDIT4, DDX17, DDX19A, DDX21, DDX23, DDX3Y, DDX46, DDX5, DHX15, DIDO1, DKC1, DLGAP5, DSG1, DSP, ECT2, EEF1A1, EIF2S1, EIF4A3, ELOA, ELOC, EWSR1, FAM186A, FAT1,
FBL, FNBP4, FUS, GIGYF2, GTF2I, GTF3C1, H2BC10, HCFC1, HEATR1, HLTF, HNRNPA1, HNRNPA2B1, HNRNPA3, HNRNPAB, HNRNPH2, HNRNPK, HNRNPM, HNRNPR, HNRNPU, HRNR, HSPA1B, HSPA1L, HSPA2, HSPA5, HSPA6,
HSPA8, HSPD1, IQGAP1, KIF23, KPNA2, KPNB1, LIG3, LMNA, MATR3, MDC1, MKI67, MSH6, MYH3, NOLC1, NONO, NOP2, NOP56, NPM1, NSD3, NUCLEOLIN, NUMA1, NUP107, PAH, PARP1, PBRM1,
PCBP1, PCBP2, PDCD10, PDS5A, PGAM5, PHF8, PNO1, POLDIP3, POLR1A, POLR1B, POLR1C, POLR1E, POLR1G, POLR2H, PRDX1, PRPF40A, PRPF6, PRPF8, PSPC1, PTBP1, PTMA, PTMS, RACGAP1, RAVER1, RBBP4,
RBCK1, RBM10, RBM14, RBM25, RBM39, RFC1, RFC2, RFC3, RFC4, RFC5, RIF1, RPL11, RPLP0, RPRD2, RPS27A, RPS3, RPS8, RRP12, RUVBL1, RUVBL2, SART1, SFPQ, SLC45A1, SMARCC2, SMC1A,
SNRNP200, SNRPD3, SPACA7, SRP14, ST6GAL1, SYMPK, SYNE2, TAF10, TAF4, TAF5, TAF6, TARDBP, TBL3, TCOF1, THSD1, TICRR, TOP1, TOP2A, TOP2B, TOPBP1, TOX3, TPX2, TRIM21, TUBA1B, TUBA1C,
TUBA3E, TUBA4A, TUBB, TUBB2A, TUBB4B, TUBB6, U2AF1, U2SURP, UBA52, UBAP2L, UBTF, WDR5, WDR82, XRCC1
